positive regulation of mitochondrial translation (GO:0070131)
Mus musculus, miEAA, GO Annotations indirect mature

microRNAs (6):
- mmu-miR-24-3p
- mmu-miR-1199-5p
- mmu-miR-1933-5p
- mmu-miR-149-5p
- mmu-miR-375-3p
- mmu-miR-124-3p
